GO term: centriolar subdistal appendage
Species: Homo sapiens
Database: Gene Ontology annotations
Description: A protein complex which assembles on the mother centriole during cilium formation, adjacent and proximal to a centriolar distal appendage. In human, it contains ODF2, CNTRL, NIN, CCDC120c and CCDC68.
Identifier: GO:0120103
Synonyms: subdistal appendage of basal body; subdistal appendage of centriole; subdistal appendage of mother centriole
Parent terms: is a intracellular protein-containing complex; part of cilium
Aspect: cellular component
Evidence codes: IDA direct assay

Genes annotated directly (10):
- CCDC120 (coiled-coil domain containing 120): part of, IDA PMID:28422092
- CCDC61 (coiled-coil domain containing 61): part of, IDA PMID:31789463
- CCDC68 (coiled-coil domain containing 68): part of, IDA PMID:28422092
- CEP128 (centrosomal protein 128): part of, IDA PMID:23213374; IDA PMID:29514088
- CEP170 (centrosomal protein 170): part of, IDA PMID:23213374
- CNTRL (centriolin): part of, IDA PMID:23213374
- DCTN1 (dynactin subunit 1): part of, IDA PMID:23213374
- KIF2A (kinesin family member 2A): part of, IDA PMID:23213374
- NIN (ninein): part of, IDA PMID:23213374
- ODF2 (outer dense fiber of sperm tails 2): part of, IDA PMID:23213374
